Organism: Homo sapiens
Source: Harmonizome dataset HMDB Metabolites of Enzymes
Set type: metabolite
Association: protein-metabolite associations by manual literature curation
Measurement: association by literature curation

Genes (34):
PNLIPRP1, MTTP, LIPG, CD36, PNPLA4, CPT1B, APOA4, LIPE, LPL, MOGAT3, APOA5, CPT2, LIPA, APOC3, DGAT2, LIPF, CPT1A, MGLL, PLB1, CES1, MOGAT1, LIPC, PNPLA3, P4HB, CEL,
MOGAT2, APOA1, APOE, APOB, SLC27A1, PNLIPRP2, PNLIP, CETP, DGAT1

Gene set: TG(20:0/18:1(11Z)/20:4(5Z,8Z,11Z,14Z))
Link: http://www.hmdb.ca/metabolites/HMDB45726
